BATIMASTAT
Homo sapiens, Probes & Drugs

Targets (10):
- MMP14 (matrix metallopeptidase 14): biochemical pActivity 8.43
- ADAM17 (ADAM metallopeptidase domain 17): biochemical pActivity 8.62
- FCER2 (Fc epsilon receptor II): biochemical pActivity 7.0
- MMP2 (matrix metallopeptidase 2): biochemical pActivity 8.84; cellular pActivity 7.89
- MMP1 (matrix metallopeptidase 1): inhibitor; biochemical pActivity 9.15
- MMP3 (matrix metallopeptidase 3): inhibitor, modulator; biochemical pActivity 9.19
- MMP13 (matrix metallopeptidase 13): inhibitor; biochemical pActivity 8.3
- MMP9 (matrix metallopeptidase 9): biochemical pActivity 9.17; cellular pActivity 7.6
- MMP7 (matrix metallopeptidase 7): biochemical pActivity 8.22
- MMP8 (matrix metallopeptidase 8): biochemical pActivity 6.16
